Organism: Drosophila melanogaster
Source: Gene Ontology annotations
Aspect: cellular component
Evidence codes: IDA direct assay

Genes annotated directly (4):
- pnut (peanut): located in, IDA PMID:8181057
- cindr (CIN85 and CD2AP related): located in, IDA PMID:20451383
- ALiX (ALG-2 interacting protein X): located in, IDA PMID:25635693
- nesd (nessun dorma): located in, IDA PMID:21187330

Further genes annotated to more specific terms (23):
cher sqh arm sktl scra sosie Src64B jar mino Cul3 hts vsg 14-3-3zeta 14-3-3epsilon ck dock pav kel sgg chb par-1 Lpin Btk

GO term: intercellular bridge
A direct connection between the cytoplasm of two cells that is formed following the completion of cleavage furrow ingression during cell division. They are usually present only briefly prior to completion of cytokinesis. However, in some cases, such as the bridges between germ cells during their development, they become stabilised.
Identifier: GO:0045171
Parent terms: is a cellular anatomical structure
Child terms with annotated genes: germline ring canal (24); somatic ring canal (2)
